Organism: Homo sapiens
Source: Human Phenotype Ontology gene annotations

Genes with this phenotype in their diseases (1):
- ALDH2 (aldehyde dehydrogenase 2 family member): Acute Alcohol Sensitivity (OMIM:610251)

Phenotype: Facial flushing after alcohol intake
Identifier: HP:0001033
Parent terms: is a Flushing
